microRNA set: HERC2P2
Species: Homo sapiens
Database: miEAA, NPInter precursor

microRNAs (3):
- hsa-mir-206
- hsa-mir-30c-1
- hsa-mir-6807
